Organism: Homo sapiens
Source: Harmonizome dataset GO Biological Process Annotations 2015
Set type: biological process

Genes (40):
- ADIPOQ (adiponectin, C1Q and collagen domain containing)
- ANKRD26 (ankyrin repeat domain 26)
- ASXL1 (ASXL transcriptional regulator 1)
- AXIN1 (axin 1)
- BBS12 (Bardet-Biedl syndrome 12)
- BMAL1 (basic helix-loop-helix ARNT like 1)
- C1QL4 (complement C1q like 4)
- CCDC85B (coiled-coil domain containing 85B)
- E2F1 (E2F transcription factor 1)
- ENPP1 (ectonucleotide pyrophosphatase/phosphodiesterase 1)
- FOXO1 (forkhead box O1)
- GATA2 (GATA binding protein 2)
- GATA3 (GATA binding protein 3)
- GPER1 (G protein-coupled estrogen receptor 1)
- ID4 (inhibitor of DNA binding 4)
- IL6 (interleukin 6)
- INSIG1 (insulin induced gene 1)
- JAG1 (jagged canonical Notch ligand 1)
- JDP2 (Jun dimerization protein 2)
- LRP6 (LDL receptor related protein 6)
- MMP11 (matrix metallopeptidase 11)
- MSX2 (msh homeobox 2)
- RORA (RAR related orphan receptor A)
- SIRT1 (sirtuin 1)
- SIRT2 (sirtuin 2)
- SOD2 (superoxide dismutase 2)
- TCF7L2 (transcription factor 7 like 2)
- TGFB1 (transforming growth factor beta 1)
- TGFB1I1 (transforming growth factor beta 1 induced transcript 1)
- TLCD3B (TLC domain containing 3B)
- TNF (tumor necrosis factor)
- TRIB2 (tribbles pseudokinase 2)
- TRIB3 (tribbles pseudokinase 3)
- WNT1 (Wnt family member 1)
- WNT10B (Wnt family member 10B)
- WNT3A (Wnt family member 3A)
- WNT5A (Wnt family member 5A)
- WWTR1 (WW domain containing transcription regulator 1)
- ZFPM1 (zinc finger protein, FOG family member 1)
- ZFPM2 (zinc finger protein, FOG family member 2)

Set: negative regulation of fat cell differentiation
Any process that stops, prevents, or reduces the frequency, rate or extent of adipocyte differentiation. (Gene Ontology, GO_0045599)
Link: http://amigo.geneontology.org/amigo/term/GO:0045599
